Gene group: Signal recognition particle GTPases
Species: Homo sapiens
Database: HGNC gene groups
Description: This group represents the three GTPases (EC 3.6.5.4) that are associated with the signal recognition particle (SRP) and its receptor (SR). The alpha subunit of SR (SRPRA) and SRP54 contain related GTPase domains whereas the GTPase domain in the SR beta subunit of (SRPRB) defines its own GTPase subfamily. References: PMID:30649417, PMID:7844142.
Identifier: HGNC group 3572
Parent terms: subgroup of GTPases

Members (3):
- SRPRA (SRP receptor subunit alpha)
- SRPRB (SRP receptor subunit beta)
- SRP54 (signal recognition particle 54)
